ELL2 (Homo sapiens): relations recorded in curated interaction databases

ELL2 interacts with ADRB2 (IntAct) [PMID 32814053]; AFF1 (IntAct/BioGRID) [PMID 21729782, 24367103, 26496610]; AFF4 (IntAct/BioGRID) [PMID 21729782, 22483617, 26186194, 26496610, 28514442, 32296183 and 1 more]; AFG3L2 (IntAct/BioGRID) [PMID 26496610]; APBB2 (IntAct) [PMID 32814053]; AQP2 (BioGRID) [PMID 28931009]; ATXN1 (IntAct) [PMID 32814053]; CASK (IntAct/BioGRID) [PMID 21988832]; CASP6 (IntAct) [PMID 32814053]; CCNT1 (IntAct/BioGRID) [PMID 21729782]; CCNT2 (IntAct/BioGRID) [PMID 21729782]; CDK9 (IntAct/BioGRID) [PMID 21729782, 21873227, 22483617, 27684187, 32479599]; CHAT (IntAct) [PMID 32814053]; CTR9 (IntAct/BioGRID) [PMID 26496610]; EAF1 (IntAct/BioGRID/HPRD) [PMID 11418481, 21729782, 26186194, 28514442, 32296183, 33961781]; EAF2 (IntAct/BioGRID) [PMID 21729782, 27058417]; EFR3A (IntAct/BioGRID) [PMID 26496610]; ESYT2 (IntAct/BioGRID) [PMID 26496610]; EXOC8 (IntAct/BioGRID) [PMID 32296183]; FGFR3 (IntAct) [PMID 32814053]; FLNA (IntAct) [PMID 32814053]; GRIN2C (IntAct) [PMID 32814053]; GSN (IntAct) [PMID 32814053]; HMOX2 (IntAct) [PMID 32814053]; ICE1 (IntAct/BioGRID) [PMID 21729782, 22195968].
ELL2 interacts with ICE2 (IntAct) [PMID 22195968]; KIF23 (BioGRID) [PMID 31586073]; LAMP2 (IntAct) [PMID 32814053]; MED10 (IntAct) [PMID 15175163]; MED19 (IntAct/BioGRID) [PMID 15175163, 21729782]; MED26 (IntAct/BioGRID) [PMID 15175163, 21729782]; MLLT1 (IntAct/BioGRID) [PMID 21729782, 21873227, 26496610, 33961781]; MLLT3 (IntAct/BioGRID) [PMID 21729782, 21873227, 25417107, 26496610]; NBEAL2 (IntAct/BioGRID) [PMID 26496610]; NCSTN (IntAct/BioGRID) [PMID 26496610]; OFD1 (IntAct/BioGRID) [PMID 26496610]; PIAS4 (IntAct) [PMID 32814053]; PIP4K2A (IntAct/BioGRID) [PMID 28514442, 33961781]; PRKAB2 (IntAct/BioGRID) [PMID 32296183]; PRPF40A (IntAct) [PMID 32814053]; PSEN2 (IntAct) [PMID 32814053]; RAN (IntAct) [PMID 32814053]; RIGI (BioGRID) [PMID 32513696]; RNF181 (BioGRID) [PMID 26398855]; SH3GLB1 (IntAct) [PMID 32814053]; SIAH1 (BioGRID) [PMID 22483617, 32479599]; SLC4A2 (IntAct/BioGRID) [PMID 26496610]; SNCA (IntAct) [PMID 32814053]; TIA1 (IntAct/BioGRID) [PMID 26496610]; UBQLN1 (IntAct) [PMID 32814053].
ELL2 is in a complex with AFF1 (CORUM) [PMID 20159561]; AFF4 (CORUM) [PMID 20159561]; CCNT1 (CORUM) [PMID 20159561]; CCNT2 (CORUM) [PMID 20159561]; CDK9 (CORUM) [PMID 20159561]; EAF1 (CORUM) [PMID 20159561]; ELL (CORUM) [PMID 20159561]; ELL3 (CORUM) [PMID 20159561]; ICE1 (IntAct) [PMID 14681455, 23932780, 25575120, 32102997]; ICE2 (IntAct) [PMID 14681455, 23932780, 25575120, 32102997]; MLLT1 (CORUM) [PMID 20159561]; MLLT3 (CORUM) [PMID 20159561]; ZC3H8 (IntAct) [PMID 14681455, 23932780, 25575120, 32102997].